Organism: Arabidopsis thaliana
Source: Plant Cistrome DAP-seq (O'Malley et al. 2016) (part 2 of 2)
Assay: DAP-seq on PCR-amplified, unmethylated leaf genomic DNA
Peaks: 14794
Target rule: peak summit from 1,000 bp upstream to 200 bp downstream of the gene start

Genes with a peak near their start, continued:
AT3G20730, AT5G48605, AT3G45440, AT2G17590, AT1G67330, NRPD7, AT1G08050, AT4G24231, AT1G58070, AT4G13540, AT5G11830, AT2G41710, EMB2296, AT4G15150, AT5G54220, AT1G69790, AT4G31130, TOM22-V, AT1G78830, AT1G15620, AT1G33600, AT4G34150, AT3G48140, CCX4, AT5G18360,
AT1G67690, GAPA-2, AT3G09030, AT3G09470, AT5G48280, AT5G24250, AT3G16560, AT5G01430, AT1G07380, AT1G74440, AT3G29000, AT5G05120, AT1G53350, CRK14, AT2G38900, AT1G67025, TLP9, AT1G74320, AT1G52000, ARSK1, AT3G26370, AT1G12250, AT4G22754, AT1G71280, AT2G13542,
AT1G53633, AT2G34580, NCS1, AT1G33340, AT1G44020, AT1G17160, AT1G69520, AT2G02620, AT5G50130, DCP5, AT5G01870, LYM3, G3Pp3, AT2G44580, MIR156e, AT2G18970, TRM3, AT5G39365, HIT3, AT5G10460, AT2G44090, AT3G04760, AT1G57720, AT3G54530, FLA14,
AT2G23900, DIN9, AT5G60270, AT4G07940, AT1G67460, SLP1, AT3G25715, CDPK6, CXE20, AT1G76970, AT1G77530, AT3G07760, AT4G05018, AT5G64130, AT2G47210, AT1G14205, AT1G14650, AT5G18210, MIR862, AT4G34500, AT5G22890, AT1G69980, AT1G24485, AT1G56380, AT1G48950,
DEL1, AT1G61460, PGM, AT1G10490, AT5G08570, AT1G71170, AT5G62440, AT5G20890, MAP65-2, AT3G27630, LIL3:1, AT1G15800, PDE334, AT2G30650, AT1G63560, GNL1, AT5G16230, AT1G02890, AT5G47600, AT1G54880, PFI, AT2G05910, ERO2, AT1G10140, sks14,
CYSC1, AT5G10410, CRK5, ACX5, AT1G61490, CYP71A21, GER2, AT1G07476, AT4G15120, PROPEP4, MEE66, AT4G24300, NAI2, AT2G04115, AT5G07360, CRK24, GMII, AT5G07620, ESP, AT3G58370, AT5G47940, TI1, AT1G28980, AT5G40090, AT1G61710,
PUM23, AT5G53910, AT5G02890, AT4G32680, AT1G66250, AT5G61990, AT5G03390, AT3G08600, TBL15, CHY1, AT5G58720, CRK25, CRL2, TPS21, ZWI, AT5G66590, AT5G38600, AT1G21281, AT5G17820, AT3G19320, AT4G11790, AT2G08986, AT1G23270, AT5G04970, AT3G02250,
AT5G60280, AT4G27870, AT4G23330, AT5G28000, ZFP5, BSU1, AT1G05575, AT3G58770, ALDH3F1, AT4G12010, AT1G47765, AT1G48070, AT3G47000, AT4G19925, AT3G60540, ELC-Like, SOG1, AT2G42110, GPAT2, AT3G09430, AT3G23390, AT5G64250, AT5G37860, ARF1, AT2G28620,
AT2G05140, AT1G02810, AT2G25520, AT4G03038, PSY1R, AT5G45060, RLP30, BIA1, MYB96, AT5G53742, AT2G37780, AT2G43620, AT1G06890, MYB25, AT5G50880, RFC3, AT2G33630, WNK4, AT4G01740, TT2, ABCB4, AT4G29770, AT1G52530, SNRK2-8, AT1G07473,
AT1G31175, AT5G43175, MYB2, GL22, AT5G62150, AT3G13227, AT3G18640, AT3G61790, AT4G34480, KCS20, UNE2, AT3G20270, WAKL4, UPB1, AT3G51265, AT5G41660, PGSIP4, AT2G40205, AT2G21030, AT3G59695, HAT22, HCEF1, AT5G19350, PHT1;1, AT5G25970,
AT2G38823, AT3G01331, C/VIF1, LAC10, ACA2, AT3G24929, AT4G36430, AT1G06480, PSF1, CYP71A23, AT1G15840, CAT8, AT4G28150, AT4G02405, AT1G21730, AT5G44660, AT2G42770, AT1G69660, AT3G20460, AT1G34520, AT4G11940, KPL, AT1G64680, AT1G74780, AT5G13890,
AP2, AT1G33930, AT2G29065, AT5G13500, PIL1, DSEL, AT2G28990, AT3G20430, ACA1, AT2G43745, RLP52, AT1G80910, CINV1, EDA18, AT1G17500, CBL6, CYP705A8, NUDX25, AT4G12170, MTP11, emb2739, LAC14, AGP30, AMT1;1, AT4G09120,
AT5G51410, AT4G15610, AT2G25100, AT5G19300, CBP60G, SCRL9, AT3G55050, RPS1, AT4G20000, AT2G22160, XEG113, MIR853, LURP1, MLO2, AT5G51160, ANNAT3, AT1G09600, SMP1, BME3, AT4G27270, AT4G26380, AT2G39040, EDA11, AT3G58310, AT1G01570,
ZAC, AT2G42660, AT1G03040, MEE14, AT3G48237, AT1G33610, AT5G10880, AT1G32950, TPS10, AT1G60420, RLK4, BPC3, AT1G63830, CHX6A, AT5G32440, STT3A, AT3G62735, AT3G54780, VPS25, AT3G22275, EXO70H7, AT1G11040, AT5G07225, OTP86, AT2G43720,
AT1G27330, AIG2L, AT4G26770, AT3G04545, AT4G14780, SYP125, AT2G44370, AT3G06750, CKB3, AT4G33985, CLE41, AT4G22235, AT3G45850, AT2G40400, AT4G33910, AT1G04330, AT5G42640, ABCG28, AT3G61290, AT2G13550, NIP2;1, AT3G23680, WAVH2, AT1G29740, AT3G48710,
AT5G53050, UPS3, UGT76D1, MYB6, AT1G67470, AT1G49870, NIP5;1, MPI7, BPEp, AT1G74220, VLN4, AT4G33820, CER4, AT3G28590, AT3G29580, AT4G28380, AT4G27852, AT5G43040, AT3G48240, AT1G48510, AT1G28740, AT1G64870, CYP82C3, PRA1.A3, AT5G06490,
ACT11, AT1G77960, AGD4, AT5G23520, KT1, AT3G61898, GATA14, AT3G14740, AT5G45660, AT3G62810, AT4G35120, RIN13, AT3G49610, AT1G28390, AT2G20830, AT1G11500, AT1G15030, AT1G03030, TAS1B, AT5G45780, AT4G14450, AUL1, AT3G59880, AT3G27120, AT1G52200,
AT5G67220, AT3G18350, AT4G25680, PDIL2-2, AT5G25475, AT3G46930, SQD2, AT5G34829, AT1G19860, AT1G79130, HAM2, AT3G23360, AT3G04590, IMPA-7, AT5G57720, AT3G48205, AT4G36390, AT3G43420, AT1G28930, RK1, ABA2, AT4G09780, AT4G23090, AT4G39952, MIR169j,
RPL12-C, AT1G55450, YSL7, ILA, AT3G52520, AT1G67875, RKP, AT3G27416, CHX17, AT1G52191, SD1-29, AT3G22290, AT3G46170, AT5G11416, AT5G48740, DRIP1, AT1G23560, AT5G19700, MMD1, AT1G22550, LEJ1, AT4G39230, UPI, SCL13, HAOX1,
AT1G75300, AT4G32140, PWP2, AT5G54720, AT3G02880, AT5G18920, AT1G67310, AT2G16290, AT2G43890, AT5G20160, AT4G03443, AT1G74290, AT4G18450, AT1G30160, AT5G51730, AT2G35790, AT3G45180, CYP704A2, AT1G02475, AT5G56369, AT5G44990, BRM, AT3G21460, SGR2, WRR4,
AT5G48440, CPK30, AT5G65480, NdhS, AT3G21940, AT1G78915, AT5G50423, PSK3, TRY, ERF14, AT2G32710, AT2G29910, AT1G02040, PUM3, AT5G50930, PDIL1-2, AT2G01480, TAF4B, AT1G52440, AT1G16270, AT1G20515, MPK11, AT3G06390, RBK2, AT4G22530,
AT5G40080, AT3G19790, AT1G54700, AT4G16840, AT1G24148, GSTU3, AT1G70590, SUVH4, PP2A-2, CYSB, AT3G07030, VMA10, AT3G11320, TAF2, AT3G45900, AT3G57280, AT4G17100, PHF1, AT3G58520, AT1G16640, MGH3, emb2746, AT2G15220, AT3G25610, AT3G19663,
AT5G58787, AT4G03295, AT5G19390, AT3G60420, AT3G02700, OPT6, FLS4, NTMC2T4, AT5G42010, AT3G03670, AT3G56060, TCP14, DOF2, AT1G72290, GATL2, AT5G11940, ATG8H, AT5G60710, AT5G64180, AT1G11200, AT5G45670, PSY1, AT1G51840, AT3G06220, AT1G23610,
RER1, AT3G26440, AT4G20460, AT4G11270, AT3G17770, ATS2, AT4G30150, AT1G64850, AT3G50160, AT3G52700, AT4G02320, SK13, AT4G34730, ETG1, AT5G09345, GPP1, AGD13, AT1G09026, AT4G08850, AT5G42785, AT2G21230, AT2G20562, CM2, IQD18, AT5G64120,
AT4G23490, AT3G19610, AT3G05730, AT2G46380, MEF3, AT4G10170, AT3G05727, AT1G59740, ATR2, AT1G28810, AT2G39410, PIN7, AT1G05140, AT5G03905, AT3G66654, AT4G04480, AT3G25960, TPS12, AT3G55840, AT5G50420, AT4G12580, AT1G30550, DEG5, AT3G50710, IAA20,
AT5G48370, HB32, AT3G21590, AT5G52820, AT3G01325, AT1G30660, AT2G12290, AT1G05700, AT3G02430, TRX z, AT1G61400, AT1G30910, UMAMIT40, AT5G59260, AT1G67635, AT1G23440, AT5G14980, LPPepsilon1, NRPB10, AT2G44390, AT1G36060, AT3G23145, AT2G04170, AT5G05300, AOS,
NAR1, TTG2, AT1G51860, GSR 1, AT5G41860, AT4G36700, AT1G54890, AT5G52970, AT4G00700, AT1G28870, PHT1;2, PP2C5, AT5G55440, OWL1, ARLA1C, PP2-A8, AT3G22845, AT2G01023, PERK15, AT2G04740, AT4G08780, AT5G39370, AT3G10290, AT5G11070, AT3G61389,
IIL1, AT1G63522, ECT7, EMB2785, AT2G19980, AT5G37210, AT3G59800, MYB19, IQD23, AT4G01270, CLE14, AT1G19410, BGLU46, AT3G62940, AT2G43630, AT4G31760, TBL23, AT3G56830, AT2G46735, AT1G13540, FUT6, AT5G38950, MYB102, UBP1B, PBCP,
SPT42, GH3.17, AT1G49020, HEB1, AT4G22310, AT3G61310, AT4G09775, AT1G48490, AT3G03845, AT5G14020, AT2G43690, AT1G04645, AT4G03965, AT3G24610, AT4G15720, AT3G12910, EXO70E1, AT2G22370, AT4G12115, CAT2, AT3G29375, AT3G28480, AT3G60270, AT5G05400, AXR4,
AT2G40520, ESP1, AT2G30032, AT3G06920, AT4G16470, AT1G03050, AT1G55690, AT2G22942, FBA8, AT3G53775, CYP71B26, AT2G32600, AT5G12010, NDL2, AT5G48175, AT2G20142, AT2G23820, AT4G16355, LBD8, GH3.9, AT2G41550, AT3G58320, NPY5, AT4G22320, ZIP1,
AT2G25355, AT1G54355, AT4G04090, AT1G57906, AT5G44970, MYB58, AT2G14830, AT1G13609, RPT2a, AT5G48780, EPF1, CLPP6, AT4G04960, HIR2, Pol{lambda}, AT3G42550, VPS45, CER7, AT5G09300, NKS1, AT3G01329, AT3G12860, AT1G50730, AT1G04790, AT1G78460,
ZF2, AT1G29290, AT5G41140, AT4G36750, AT3G63070, SK16, AT4G11000, AT2G36440, AT1G26690, HB-1, AT4G33760, AT2G34620, DL1C, AT1G65486, UVR8, AT2G44380, AT1G26930, DEG2, AT3G45310, AT1G63230, AT5G28615, AT1G19715, AT1G71200, AT1G21000, AT5G52140,
AT3G27930, ISU1, CYP81D7, AT5G50120, AT1G14170, MAB1, AT3G09330, HIK, AT5G51830, HRD, VPS28-1, PRN, AT3G60680, USPL1, AT3G51350, AT4G11550, AT4G11521, AT1G35340, SYN1, GAMMA CAL1, U2.2, AT4G26470, GSTF10, AT4G24310, AT4G00005,
AT3G57700, AT1G26170, AT1G33870, AT5G41680, AT2G12461, TLP1, AT2G16250, FUT10, AT1G51620, MPK20, CLE17, AT1G13130, AT4G16235, ALD1, THH1, CYP71B34, TTA1, ATMND1, AT1G45180, AT5G55750, AT1G21670, AT5G44568, AT3G54680, AT3G01961, AT1G73180,
AT2G28960, AT3G12510, AT5G39580, AT4G09784, AT1G63860, MEKK3, AT2G33390, AT3G45050, AT5G11500, NPR3, AT1G23670, UCC2, BGLU27, AT4G11390, AT5G45760, AT2G26370, AT4G01040, GER1, AT5G20030, AT3G55735, AT1G07470, ASHR2, PDS3, TSPO, AT3G06150,
AT2G45360, GOS11, AT5G46060, AT5G01110, AT5G10320, ACD6, ILL2, AT3G14470, AT3G02280, MPK6, AT5G01070, AT5G15265, GIL1, AT3G10790, AT5G54460, HBP5, AT4G20860, MEE32, NFD4, AT3G17070, AT1G13380, AT1G18940, AT3G52760, AT5G52530, HSFA8,
AT5G26270, AT4G22850, RECA1, AT1G19960, AT1G55460, AT4G16510, bZIP75, ORP4B, BG1, SD2-5, AT1G06923, ABCB2, AT5G39250, AT3G56370, HLECRK, AT5G23340, AT3G27240, AT3G61035, HAC5, AT1G68110, PTAC3, AT5G14370, AT5G24880, AT2G27660, RD28,
CEF, AT5G14410, AT5G25320, AT3G07000, AK-HSDH II, CPK6, AT1G62250, AT3G01760, CRR28, AT1G16225, RSH1, AT5G06940, AT3G17490, AT1G18382, MIR169i, NHX4, CCS52A2, AT3G50010, AT1G33900, AT1G15045, AT3G06895, AT5G51380, AT2G07180, AT1G63530, EDA21,
AT1G72200, MYB23, AT5G17110, AT5G44470, AT1G30720, AT1G50680, AT2G45920, GNC, AT1G51240, AT3G57540, AT5G14050, AT2G16592, MLO7, AT5G04860, PCB2, LRL3, AT5G25790, KOR2, AT1G61750, SOT16, AT5G02520, ASAT1, AT2G33793, AT2G46690, AT1G17860,
PGLP2, RANBP1, PROPEP1, AT4G22840, AT4G15563, AT3G09585, AT5G06990, AT3G15548, AT3G51450, AT1G34020, WAG1, AT5G19172, AT2G03810, RGP1, GLIP5, CAF1b, AT2G26240, AT3G51180, VTC2, VAD1, BSK1, AT1G77290, AT1G11655, AT5G18160, AT2G33940,
AT2G41980, TOC34, RALFL30, AT4G21140, AT5G66480, AT2G25910, AT2G22280, AT5G12110, AT5G38212, AT3G09060, AT2G24620, RLP14, AT3G10610, AT5G60750, AtHB23, AT5G25450, AT3G45160, CPK31, GSL09, AT4G35110, AT1G63730, CR4, AT4G40065, PSAD-2, AT5G54760,
AT5G37240, GATA3, HPT1, AT1G73325, AT5G56960, CASP4, PUB14, AT3G62950, AT1G70130, BHLH92, RAC6, ABCG19, LCD, AT5G17970, AT5G51620, AT5G41170, AT1G68400, SUC9, MKK2, AT5G60390, AT1G22040, AT1G76440, AT1G14686, AT1G14048, CYP81D3,
AT3G46470, AT5G54100, AT1G50060, AT1G74790, SCAR4, AT1G54950, AT1G53935, AT1G27210, AL4, AT1G34300, AT3G19630, AT1G21928, TAP46, AT4G16162, AT3G25400, MIR829, AT1G19390, ABCD1, AT5G45000, AT5G37230, AT1G23205, XRCC4, AT3G50180, AT5G46070, AT2G16270,
PUM13, WRKY42, SEC1B, AT1G53660, PHO2, AT5G03370, CYP71B14, AT1G47810, D2HGDH, CRK2, AT5G51590, ATL15, AT4G04315, TBP1, AT4G16475, AT5G40540, UMAMIT10, CAD6, TPI, AT1G45246, PFA-DSP3, AT3G10720, AT1G43680, ADR1, AP3,
AT5G66060, AT4G28350, AT5G45310, AT1G51270, AT4G22520, LCR63, AT1G26380, CRCK1, AT5G44575, SYP42, AT1G66780, AT1G18390, AT1G13570, SP1L3, EBS1, AT3G58060, PLAT1, AT3G22510, PRR7, IWS1, AT1G06070, AT5G01960, AT3G04700, TPC1, AT1G76600,
AT5G58020, AT4G37250, URE, AT1G51823, AT1G73740, TUA4, TBL27, EPC1, AT2G15730, AT1G27695, ATL2, COV1, AT1G51870, IPT7, AT1G63660, SPP2, APG12B, AT1G23120, SPD1, AT4G32870, LPPepsilon2, AT5G41310, AT5G41670, WRKY47, AT5G07740,
AT5G63200, AT2G34400, AT3G52330, AT1G19240, EDA3, AT3G29152, HDK, TIM13, GLR1.3, LAF1, RLP13, UBC33, RLP9, AT1G56140, SCRL20, AT5G49170, AT3G09590, LOH1, emb1513, NiaP, PP2-A6, AT1G76780, AT5G64540, AT1G51890, AT2G17140,
GTR2, EMB2744, MIR157c, KIPK, AT3G52105, TIF3H1, AT1G14020, ORC6, AT5G35320, NYE1, AT5G44730, AT4G13220, AT3G28550, ERF2, AT4G10530, AT1G11030, AT5G17570, U12, AT2G37320, AT3G28830, AT2G45850, AT5G60530, AT1G71015, CAD9, AT5G25422,
AT4G38040, SMZ, RALFL34, GAUT7, HVA22C, RABA5a, AT4G08250, AT3G61390, ZIP10, PLDGAMMA1, AT1G78780, AT1G25682, AT1G24240, AT3G29033, AT2G44220, AT5G55350, ADF8, AT5G10560, AT5G41992, ZIP9, INT2, TSD2, GRL, AT4G26550, CRK26,
TMKL1, AT4G03565, OFP4, AT3G51090, AT4G37950, AT3G11395, AT4G36268, AT4G22230, AT1G06790, AGL91, AT1G47400, CNX5, AT4G30020, PHT3;1, OXA1, AT3G63450, AT3G59830, COPT5, AT1G21326, AT1G30780, AT1G13605, ELO3, AT2G27590, AT4G24265, AT3G62780,
WRKY9, AT5G01670, AT2G31480, AT1G12010, AT1G09060, AT1G03590, AT1G17850, AT3G04890, AT4G32105, AT1G26420, RALFL2, AT5G42420, ULI3, AT5G19750, BAP2, AT1G20410, CYP721A1, RLP44, ENODL5, AT5G16110, CAM3, AT3G13062, UMAMIT15, AT1G53325, CRK13,
MYB61, GLR2.4, AT4G19460, AT1G30060, AT3G09925, AT3G24360, AT1G27020, AT2G02960, AT1G15610, AT1G70990, DFR, SOBIR1, AT1G05920, AT5G36920, AT2G39160, SKS6, RHC1A, AT5G50220, AT1G08310, PYL1, CPK9, ALMT1, DAF1, AT2G26360, AT1G53625,
GSTU28, CHR11, SCPL19, AT4G32000, NIP3;1, AT1G62225, AT1G77525, AT3G16230, AT3G11405, AT3G01472, AT1G22270, AT5G16140, SERAT2;1, AT1G74270, AT5G01950, AT2G35615, AT5G65130, PEP7, AT1G08670, AT2G42020, SIG2, TIP4;1, AT5G10830, GAPC2, AT1G11370,
ORP1D, GH9B1, AT4G34960, AT3G60180, IRX15-L, bHLH39, AT1G18335, ATSYTF, RSW3, AT5G16470, AT1G63740, AT1G74840, AT2G16594, AT4G10030, AT5G12340, AT1G72590, SULTR1;2, IDD1, RK3, AT1G63480, LDOX, AT1G71691, AT5G10455, G6PD5, AT3G12850,
PES2, AT1G73655, AT5G53030, AT1G59950, PAL1, AT5G65495, WRKY20, ARLA1B, AT4G19865, AT3G18790, ZIP2, BUB3.1, ML1, HCF107, UBP20, RRS1, AT1G44030, AT1G80620, AMSH3, AT1G02620, AT1G03820, AT4G00955, AT2G37000, AT4G33280, AT5G23490,
AT1G28790, AT4G37700, AT5G10130, AT4G21920, AT4G37180, MED6, DABB1, UGT71C1, AT3G25950, AT1G71910, DOF4.7, FQR1, GPCR, AT5G39020, AT3G10430, GTE3, SDG38, PUB22, FCLY, J3, AT1G10340, AT4G18030, STN7, AT2G42170, LCV3,
EMB2421, AT5G51680, ASE1, PUP8, AT1G68180, AT3G22060, RLK1, ABCB17, SDHAF2, AT1G69160, RDH2, AT4G37550, AT5G25260, MIR395f, AT3G26860, FRK1, AT1G09390, WRKY26, EXPA14, AT5G40250, AT2G24300, AT2G07240, PLDGAMMA3, UGT85A2, AT1G16635,
3BETAHSD/D1, AT5G46130, AT5G02360, PPI2, FBW2, BBX8, AT1G53110, SETH6, AT4G32560, AT5G43000, AT5G61310, AT3G55700, RLP38, ERF53, alpha-ADR, PDK, AT2G22426, YDA, AT3G48220, NUC-L2, AT4G24644, AT2G33890, SCR, AT2G31540, AT5G25625,
AT5G39850, HB18, DL1, AT4G09420, CYP97B3, AT2G40920, AT5G22690, AT1G68070, AT1G59835, AT5G45280, NUC-L1, AT1G72855, AT4G01960, PME44, CYN, SYP112, AT4G26288, AT1G70200, AT1G52870, AT3G16120, AT3G16175, AT5G14210, ATG2, PSI-P, AT2G25310,
ACA6, AT4G16650, SRF5, UCP3, POLA2, ATPMEPCRC, AT4G29440, AT3G11745, FRU, AT1G62181, AT4G28290, AT5G37650, HSFA3, CB5LP, SCPL51, AT3G43890, AT2G29790, PGR5-LIKE A, LUH, MYB37, AT1G28970, IDH2, MYB3R-3, ASG7, SYP32,
AT4G20820, HOL3, PH1, LCR14, AT1G75510, AT4G33160, AT1G23710, GH9B12, AT5G67610, CDC45, AT5G48320, AT2G17740, AT3G44280, RPL10B, AT5G58800, AT1G03370, AT4G36120, AT5G54370, AT5G25530, AT1G21080, BIR1, NAC032, GR-RBP6, AT3G06680, AT4G38405,
GRX480, AT4G27480, LCD1, AT1G14010, AT1G65550, WRKY14, PGSIP3, PLL3, AT4G13615, WOX4, AT5G12060, AT3G53050, PEX19-1, AT3G06880, AT5G44380, CRK10, AT2G29600, CYP71B32, AAO3, AT3G47830, AT3G02710, AT1G09935, AT5G12930, AT1G26430, PLDBETA2,
AT5G03140, AT1G01310, AT4G01870, AT2G38840, AT5G63085, ASE2, AT1G71730, AT3G12650, GRP19, AT1G30680, AT4G10730, AT4G19750, AT3G20640, SOFL1, ABCG33, AT3G15518, AT3G07690, AT3G43432, CLE1, AT5G59270, AT5G04830, AT5G62860, HVA22J, MORF4, AT1G28950,
AT3G24070, AT3G45330, AT5G10540, AT4G12870, AT3G47100, AT2G17990, AT1G49350, SRF8, CBL7, PP2-B2, SEC, LOG4, AT2G27315, AT3G47543, AT4G08760, AT5G55610, AT5G40275, AT1G31220, AT1G28710, SPL, AT4G27400, AT5G05140, AT2G01080, AT2G25950, AT5G16210,
PCS2, AT3G50190, FBL17, AT5G01260, AXS1, AT5G63040, ZAR1, AT5G42430, AT4G23500, AT3G25510, AT1G78190, NTM1, AT1G65720, HB-7, AT1G72090, AT3G55672, DIN10, AT2G15740, ARFB1B, AT5G06740, AT5G46510, AT5G18500, AT5G67411, AT2G33170, AT2G47485,
RNR1, AT3G49130, AT2G43610, PP2-B6, AT4G09860, LAC17, ADR1-L1, AT5G55060, PSD1, AT4G03260, SCPL49, DMS11, PK3, AT5G57400, PUB13, TAT7, AT4G00238, ARF3, AT1G65481, AT5G62560, AT5G19890, TIP1, NIP4;2, AT4G13330, AT4G10860,
AT1G45236, CP12-3, AT3G44400, AT3G15420, AT3G08610, AT2G41835, CPK2, EMB3129, AT1G62270, AT1G23790, AT1G64840, rps15ab, AT1G65850, AT1G22660, RRP41L, CSD2, PAPS3, ATGA2OX1, AT4G14819, CDL1, SAC3B, AT2G41178, MIR169h, AT3G16970, AT4G17940,
AT5G12920, AT5G11640, NOV, AT5G40590, AT4G02200, AT2G23321, AT5G27510, AT3G06125, EXLA3, AT2G14878, HTH, AT5G06190, AT2G35540, LCR47, AT3G04721, CYP705A13, AHP5, AT1G10990, AT5G19680, NAC094, AT1G45231, AT3G06830, AT4G16710, DES-1-LIKE, AT2G44010,
AT2G28450, DG1, AT5G27760, AT5G51300, IDL1, AT4G13760, LAC3, AT5G45410, HIT1, AT1G72125, AT3G21351, AT5G15030, TRX5, AT5G44910, AT1G73340, LOG2, AT3G13880, AT1G33430, AT1G58225, AT2G30310, CER2, SLY2, AT3G07010, TRM24, AT1G12160,
AT4G20150, ALB1, AT2G10970, MTHFR1, FTSZ1-1, ABCI12, PDLP4, AT3G49400, CYP59, AT2G39520, GGPS4, AT5G66270, AT1G56460, LBD35, EXO70F1, NTT1, AT5G26320, PRA1.G2, AT3G44718, NDB4, AT5G49780, GASA1, ABCB12, AT5G42740, AT5G65950,
AT5G49920, AT1G75200, BOR1, AT5G47800, CYP83B1, AT5G19151, AT3G15710, AT1G09410, NAC095, UPS1, AT5G06480, AT5G28823, AT5G23989, SS2, WRKY41, AT1G18420, AT3G47020, AT2G35810, AT1G30755, AT1G01990, AGP27, AT2G30850, AT5G45240, AT5G11225, PYL7,
ARR6, CYP76G1, MEE44, AT4G03480, AT3G12030, IRE, AT3G56410, WRKY8, SAPX, AT3G03570, GB1, AT5G10150, AT3G62580, AT2G40010, CNGC8, AT1G69510, PP2-B13, AT4G19006, SPS3F, AT2G24400, AT1G12211, SLAH4, AT2G15555, AT3G46360, LYK5,
AT1G54450, AT2G32170, AT1G53200, AT5G48675, AT5G27495, EXO70H2, AT1G35537, AT4G31520, RPA, AT3G13594, AT5G03380, AT3G44805, AT3G15550, MC6, AT2G30890, EMB3147, AT3G57450, CHR17, AT3G16180, NGA1, AT5G66950, UCC3, AT1G67820, AT3G26950, AT1G69760,
CSN5B, AT4G00905, AT3G09750, AT1G24420, GSA2, HVA22G, MIR845a, AT2G29452, AT4G02650, AT5G65535, AT5G62200, AT5G10530, AT3G01730, AT1G03520, ZPR1, AT5G40595, AT1G04480, AT5G47950, AT1G21560, ZFHD1, AT1G07520, AT4G18596, AT2G33847, GGH2, AT4G11355,
VAMP713, AT3G09410, AT3G18930, IAA14, LCR12, RGXT2, 5PTase14, NRPD1B, AT1G62110, CTF2B, AT1G24440, RLP20, KCS8, AT1G60783, AT2G25737, AT5G01130, AT5G65490, AT1G49850, NRPB9A, GLR2.5, CYP71B30P, AT4G25090, RBOHD, RAP2.10, AT1G75210,
AT3G61010, AT3G25670, AT4G10510, ATCRT1, CAX5, AT5G28931, AT3G22690, AT4G22030, AT5G28630, AT1G71080, AT2G10537, AT2G01740, VIP5, AT4G38820, AT2G43580, AT2G39390, CYP81K1, APL1, AT1G13480, AT2G40995, AT2G43865, AT4G14390, AT1G14600, UGT71C5, AT5G59650,
AT4G23460, AT3G48200, LCR48, PE11, DTA4, AT1G13485, ACBP5, AT5G66240, EMB2768, PPC4, RWA2, AT3G45670, AT3G44700, AT2G47200, AT5G37450, STP4, AT2G01790, AT1G22320, AT3G59610, FAMT, AT1G02490, AT5G23710, LCR37, LEA3, VSR6,
AT1G33970, PEX11A, AT3G19360, AT1G34320, G6PD4, AT3G15220, AT1G15450, AT2G36571, OPCL1, AT4G23915, CYCA3;4, AT4G22660, MIR390a, IAA7, AT3G49540, BARD1, AT2G34170, AT1G26650, FRO3, AT2G02550, AT3G54740, AT3G24510, AT1G03610, AT1G35365, CYP708A3,
AT1G17270, CYP71A14, AT1G74770, AT1G74010, AT5G33330, AT2G03010, AT5G63340, AT5G57820, OCT6, AT4G26370, AT4G09630, AT4G11690, AT1G14518, AT2G25260, AT4G25672, AT1G30860, AT3G24190, AT2G02103, AT5G64541, AT5G01570, AT2G37190, AT1G14549, AT5G11325, EXO70C2, AT1G36970,
CHX18, AT5G26760, AT1G76580, AT1G77815, PHB3, SK 11, CRK31, ANL2, AT1G68945, AT4G17486, AT5G26220, AT3G27845, MIR156g, CCP3, PRP4, AT5G65980, RHM1, AT1G55535, HB26, AT2G44660, AT4G17520, AT5G19230, AT1G35210, AT4G38060, AT4G22666,
AT2G25185, AT2G22230, AT3G51340, ULP1B, AT3G17920, AT2G05160, AT5G10820, BIO1, AT4G14805, UGT84B1, AT1G16100, MIR169l, AT1G65500, SHB1, PSRP3/1, AT2G38680, AT3G28570, SMC6A, AT3G03500, AT1G24330, AT5G28660, NAS2, BZIP17, NPC1, CYP78A8,
Iqd4, NSL1, AT4G00200, RBL6, PHT4;6, AT1G76350, AT4G20920, AT4G29450, AT3G32047, AT1G59570, AT3G24570, AT4G27840, OTP81, CHX20, TBL39, CPT, AT4G29490, AT3G24640, AT5G39770, MMZ2, AT2G22030, LSF1, AT1G69818, EIF3G1, CAX4,
AT4G15470, AT5G20050, UF3GT, AT1G07080, AT2G29520, GH9B16, AT4G23515, PIRL2, RIN3, MEE47, CYCA2;3, AT5G61670, AT2G31862, AT1G68440, AT5G44820, AT1G22651, UTR3, CDPMEK, PDIL1-3, SDH1-2, AT1G79570, AT1G70209, CDKB2;1, AT3G01400, AT1G67680,
AT3G63380, AT3G13610, AT1G11572, AT3G47110, AT1G75230, AT2G17760, NAC067, AT5G57960, KCS15, SNF4, AT4G17690, ACO2, AT2G32415, AT2G36260, AT5MAT, CSLA14, UVH3, WAKL5, AT1G60130, AT5G48540, AT3G27910, AT2G45670, AT5G48657, AT5G55970, AT3G28650,
AT5G11370, AT5G37480, AT2G45434, AT4G02360, AT5G18150, CYP705A22, AT2G40070, AT1G16930, FKGP, AT1G05450, NSH3, AT2G15300, AT3G52580, AT5G25640, AT2G14160, AT5G40690, AT1G55270, GLP9, AT5G60000, AT5G38250, AT1G67520, AGP11, AT3G19690, POD1, PUM6,
AT3G63270, AT4G00890, AT5G38820, AT5G23510, AT2G36026, AT2G28460, HMGB3, RAX2, AT5G56770, SPL12, AT1G45240, NHO1, AT2G37820, GA2OX4, ERO1, AT4G24026, PRL, AT5G04780, AT4G28920, AT5G08690, AT3G10200, AT4G31280, MYB106, AT4G16200, NANA,
SPS1F, AT1G21380, AT5G38990, AT1G55430, AT5G14105, AT1G66090, AT5G05060, AT3G08910, LCR60, AT1G09730, AT3G19660, PROPEP3, AT5G65320, AT3G26910, AT4G34420, ACA10, GSO1, AT1G56310, AT2G22880, AT3G57790, CYP94B1, AT3G09490, CYP718, UGT72B3, AT2G21480,
AT1G10590, RIN4, AT1G15530, SDG29, BGLU7, AT2G25410, AT1G52460, AT5G22660, AT1G15885, AT1G15410, AT4G14370, AT5G54860, AT4G28440, AT5G57230, AT4G13500, SAG101, CYP709B3, AT3G03560, VTE1, AT3G45410, PPC3, PHT1;9, AT1G80530, SCRL25, AT5G05190,
OASC, VIK, RHD3, AT5G58784, AT4G33100, AT5G18590, AT4G18205, AT1G35625, AT5G02530, AT4G23610, AT1G23830, TRFL6, CPK22, PYD2, TT8, AT2G25250, AT5G61550, AT1G68730, CYP71A18, AT3G23370, sks4, FDM3, AT4G02540, AT5G40405, AT5G16375,
ECHIA, AT5G64850, AT4G17215, AT1G70970, CAT9, AT5G44065, PCK1, CSLA02, AGP6, AT5G20060, AT2G33640, AT2G35850, AT3G12410, HOL2, AAPT1, AT1G11240, AT4G38410, WOX14, AT2G46375, DL1B, NUDX27, AT1G21520, AT3G09960, WRKY25, AT5G67000,
AT3G27600, MIF3, AT4G39900, AT5G65180, VPS35C, AT1G12760, WRKY17, CYP81K2, AT4G34180, TAS1C, MSL6, IOS1, AT5G51880, AT1G56180, AT3G50790, AT4G21366, AT4G28706, La1, DAR6, CGL1, AT1G64830, GLP5, XLG2, AT3G11500, AT3G22430,
Nek7, CLE6, AT5G62330, AT4G27620, MYB64, AT1G75860, PROPEP2, AT1G34360, HDA7, PEPKR1, AT2G31345, AT2G39518, AT2G33900, MGT1, AT5G14700, AT5G63900, AT3G01860, OGG1, ATPQ, PUB43, PFD6, AT1G21395, AT2G30180, AT3G21352, AT1G16260,
SNOR37-2, AT1G65845, AT2G43386, BCA6, AT2G19050, TOP3A, AT5G53592, AT5G09630, AT3G08920, CRK37, AT1G26390, MAX2, AT3G17080, AT1G20870, CRCK3, AT5G25050, AT1G05370, pEARLI4, ABCG40, UPS5, AT4G24050, NFU1, AT1G06270, DCL3, AT3G17850,
AT4G24160, AT1G26130, MYB120, AT1G50910, IRE1A, AT3G49190, AT1G27170, AT1G56610, AT2G26380, AT3G47380, CYCD2;1, HR3, AT5G65220, AT1G15870, AT3G10300, AT2G04680, AT1G78530, AT2G44760, AT2G17680, AT3G22053, ILL1, ORP3C, NAC052, SIEL, AT4G26040,
AT2G25482, AT2G37680, WRKY30, ATM2, AT3G60770, AT3G58200, AT1G66920, AT2G42520, AT5G05040, AT2G44770, PMT6, AT1G80520, AGC1.5, AT3G50860, NGA2, AT3G09010, UXS6, AT3G47670, AT4G35070, AT1G26640, HMT-1, AT3G45700, AT1G73160, MIR168b, ABCC12,
AT5G10740, EP3, AT3G51280, AT2G02730, AT1G25460, MIR426, CYP96A15, AT2G35910, AT4G14165, MIR391, AT3G54580, AT4G19520, DEL3, AT5G54350, ZIGA4, AT5G65500, ROPGEF6, AT5G43440, AT1G01540, AT1G51820, AT1G74300, AT4G01735, AT1G27690, AT1G28940, RLP2,
CYP72A8, AT2G22320, AT3G56750, AT2G37140, AT5G55055, AT3G12040, AT1G15890, AT1G62010, AT2G35680, AT3G16565, GAMMA-H2AX, AT5G13940, AT2G14690, AT2G44210, AT3G52120, SRS2, XT2, AT3G16117, AGD1, AT3G01327, AT4G23520, AT3G46340, AT5G39990, AT1G01115, PRX52,
TTR1, AT4G01860, AT3G29430, CRK34, AT1G07160, AT2G42350, AT5G13470, AT4G22820, MLO15, ORP1A, USP, AT1G05170, TH9, UGT71D1, NBR1, ZIP8, AT2G43371, GRP17, AT1G23530, AT1G44160, AT5G05010, AT3G45040, WRKY29, CLE5, AT2G33910,
AT5G47260, RL5, NAC044, FH8, AT2G31490, AT1G74870, AT2G35260, XLG1, MYA1, HB4, MIR399a, SEC14, AT3G10250, AT5G52965, P4H5, VSR4, AtVEX1, AT1G75460, AT3G28810, NAK, AT5G03600, AT3G60290, AT4G31136, AT2G14635, AT5G64100,
IBM1, OVA5, WAKL2, iqd2, AT3G48400, AT1G12070, CYP710A1, AT2G46493, AT1G61910, FBS3, CYP82C4, CYP81D8, RLP26, MEK1, ROPGEF1, UVH1, AT1G29179, AT5G61970, AT1G65907, AT5G22560, AT3G04997, AT1G06700, emb1967, bZIP19, AT3G04250,
AT5G54620, IQD24, AT4G23720, BGAL17, AT1G54460, AT5G25440, PHT1;3, SGR9, AT3G11505, AT2G46150, AT5G59350, AT3G60470, AT3G29075, MUM2, AT4G15670, CARB, Kin3, AT1G49938, EMB2656, AT1G28375, AT3G60090, AT1G70810, AT1G71740, OFP2, AT1G02590,
AMT1;3, AT5G47730, AT3G58300, AT3G04330, GSTL1, AT3G08762, AT3G46730, OFP8, PP2C74, AT3G54210, FMO GS-OX5, AT1G61550, SRF2, AT3G53270, CRR4, AT4G22785, AT1G10682, AT5G25080, AT2G36255, MPK4, B120, AT5G44375, AT5G06165, APM1, PSBW,
AT2G28200, AT2G47550, TRM82, CRK18, SPY, COBL1, AT4G18150, AT4G08690, DGK4, AT1G13530, AT1G72141, AT1G26270, AT4G26055, AT4G03360, TPP, AT2G07760, AT5G06380, AT5G23700, AT3G23325, AT4G14190, AT2G28770, SNL6, RSH4, AT3G54200, AT5G51280,
ZIP3, AT4G12840, AT4G39830, WNK7, RLP5, RABA1b, AT3G29034, AT5G01750, RECA2, NIT2, AT1G80745, EMB2763, AT3G03272, NRT2.2, AT3G61770, LAG13, AT4G01335, AT3G04854

Regulon: WRKY22 binding targets
Family: WRKY
Product: WRKY family transcription factor
GEO sample: GSM1925693
